Organism: Homo sapiens
Source: Harmonizome dataset GeneRIF Biological Term Annotations
Set type: biological term
Association: gene-biological term associations from literature-supported statements describing functions of genes
Measurement: association by literature curation

Genes (39):
WNT4, RNF146, APC, AXIN2, WNT3, FZD5, USP34, CTNNBIP1, MAPK8, LRP6, MAP3K1, CCND1, AXIN1, GSKIP, GSK3A, LRP5, GRB10, HDAC2, TP53, MAP3K4, TNKS2, DDX5, SMAD7, HDAC1, XPO1,
CTNNB1, DAB2, PRMT1, MAPK14, MYC, PML, CDK2, CSNK1E, AMER1, TNKS, DVL1, DOCK4, TCF7L2, GSK3B

Gene set: axin
